Organism: Homo sapiens
Source: HGNC gene groups

Members (3):
- DNM1 (dynamin 1)
- DNM2 (dynamin 2)
- DNM3 (dynamin 3)

Gene group: Dynamins (DNM)
Based on domain architecture, the dynamin superfamily is broadly divided into two groups, classical dynamins and dynamin-related proteins. The common features shared by all dynamins and Drps are the presence of a large N-terminal GTPase domain, a middle domain (MD) and a GTPase effector domain (GED). While GTPase domain binds and hydrolyses GTP, MD and GED play important roles in oligomerization and regulation of GTPase activity. Classical dynamins contains two additional domains namely, pleckstrin homology domain (PHD) involved in membrane binding and a proline-rich domain (PRD) containing several SH3-binding sites important for protein–protein interactions. References: PMID:28569256.
Identifier: HGNC group 3569
Parent terms: subgroup of Dynamin superfamily
